# HLA-DQB1 human tf ARCHS4 coexpression

Organism: Homo sapiens
Source: Enrichr library ARCHS4 TFs Coexp
Set type: genes whose expression correlates most with the named gene across public RNA-seq samples
Resource: http://amp.pharm.mssm.edu/archs4

Genes (299):
ADA2, ADCY7, ADPRH, AIF1, ALOX5, ANGPTL6, AOAH, APBB1IP, ARHGAP27, ARHGAP30, ARHGAP4, ARHGAP45, ATP2A3, B2M, BANK1, BCL3, BHLHE40, BLK, BLNK, BMF, BTK, BTLA, C19orf38, C1orf162, CARD11,
CARD9, CASP1, CCDC88B, CD180, CD19, CD1C, CD1D, CD22, CD37, CD4, CD40, CD48, CD53, CD74, CD79A, CD80, CD83, CD86, CFP, CH507-9B2.1, CIITA, CLEC10A, CLEC17A, CLEC4A, CLECL1,
CNPY3, COTL1, COXFA4L3, CPVL, CR2, CRIP1, CSF1R, CSK, CSRNP1, CST3, CTSH, CTSS, CTSZ, CYBA, CYBB, CYBC1, CYTH1, CYTH4, CYTIP, DBNL, DENND1C, DOCK2, DOCK8, DOK3, DUSP2,
DUSP22, EBI3, EDEM1, EFHD2, EHBP1L1, EMILIN2, EPSTI1, FCER1G, FCER2, FCGR1CP, FCGR2B, FCGR2C, FCGRT, FCHSD2, FCMR, FCRLA, FERMT3, FGD2, FGR, FMNL1, FNBP1, GMIP, GPR132, GPR15, GPR183,
GPSM3, GRB2, GRK2, GRN, GSDMD, H3C12, HCK, HCLS1, HLA-A, HLA-B, HLA-DMA, HLA-DMB, HLA-DOA, HLA-DOB, HLA-DPA1, HLA-DQA1, HLA-DQA2, HLA-DRA, HLA-DRB1, HLA-DRB3, HLA-DRB4, HLA-DRB5, HLA-DRB6, HLA-DRB7, HLA-E,
HLA-H, HVCN1, ICOSLG, IFI16, IFI30, IGHD, IGHG1, IGHM, IGSF6, IKZF3, IL10RA, IL16, IL21R, IL4I1, IL4R, INPP5D, IRF2, IRF4, IRF5, IRF7, IRF8, IRF9, ISG20, ITGAX, ITGB2,
ITSN2, KCNQ1, KLF13, LAP3, LAPTM5, LCP1, LGALS2, LGALS9, LILRB1, LILRB2, LILRB4, LIMD2, LPXN, LSP1, LST1, LY75, LY86, LY96, LYN, MAN2B1, MAP3K14, MAP3K8, MAP4K1, MBD2, MCL1,
MCOLN2, MGAT1, MICAL1, MKNK2, MOB3A, MPEG1, MS4A1, MS4A7, MTCO1P40, MYD88, MYO1G, MYO9B, NAAA, NAGK, NAPSB, NCF1, NCF1C, NCKAP1L, NFKB1, NFKB2, NFKBID, NFKBIE, NOD2, NRROS, OAS1,
OAS2, OSCAR, P2RX5, P2RY10, PARP10, PARVG, PAX5, PIK3AP1, PIK3CD, PIK3R5, PIK3R6, PILRA, PIM3, PLCB2, PLEK, PLEKHA2, PLEKHO1, PLEKHO2, PPM1M, PPP1R9B, PRKCD, PRMT2IP, PSD4, PSMB8, PTK2B,
PTPN6, PTPRE, RAC2, RAPGEF1, RASSF5, RCSD1, RELB, RELT, RFTN1, RHOG, RIN3, RNASE6, RNASET2, RP11-330H6.5, RP11-490H24.5, RPS6KA1, RUNX3, SAMHD1, SASH3, SCIMP, SEMA4A, SEMA7A, SH2B3, SH3BP1, SIPA1,
SLC15A3, SNX20, SP110, SP140, SPI1, STAT6, STX11, STXBP2, SUSD6, SYK, SYNGR2, TAMALIN, TAP1, TAP2, TCIRG1, TEP1, TFEB, THEMIS2, TICAM1, TLR10, TLR7, TMC6, TMEM273, TNFRSF13B, TNFRSF13C,
TNFRSF14, TNFRSF1B, TNFRSF8, TNFSF13, TNFSF9, TNIP1, TPP1, TRAF1, TRIM38, TRPV2, TSPAN33, TYK2, TYMP, TYROBP, UBA7, UBALD2, UNC93B1, VAV1, VPREB3, WAS, WDFY4, WIPF1, XCR1, XXBAC-BPG246D15.9
